Organism: Caenorhabditis elegans
Source: Alliance of Genome Resources disease annotations
Evidence codes: IEA electronic annotation

Associated genes (1):
- vab-3 (Paired box protein 6 homolog): implicated via orthology, IEA based on PAX6 (Hsa)

Disease: bilateral optic nerve hypoplasia
An optic nerve disease characterized by isolated optic nerve hypoplasia or aplasia that has material basis in heterozygous mutation in the PAX6 gene on chromosome 11p13.
Identifier: DOID:0111531
Synonyms: familial bilateral optic nerve hypoplasia; ISOLATED OPTIC NERVE HYPOPLASIA; isolated optic nerve hypoplasia/aplasia; ONH
Parent terms: is a autosomal dominant disease; is a septooptic dysplasia; is a optic nerve disease
